# transsulfuration

Organism: Caenorhabditis elegans
Source: Gene Ontology annotations
Aspect: biological process
Evidence codes: IBA biological aspect of ancestor; IEA electronic annotation

The interconversion of homocysteine and cysteine via cystathionine. In contrast with enteric bacteria and mammals, Saccharomyces cerevisiae has two transsulfuration pathways employing two separate sets of enzymes.

Genes annotated directly (3):
- cth-1 (cystathionine gamma-lyase): involved in, IEA; IBA
- cbl-1 (cystathionine gamma-lyase;plant cystathionine gamma-synthase): involved in, IEA; IBA
- cth-2 (Putative cystathionine gamma-lyase 2): involved in, IEA; IBA

Identifier: GO:0019346
Synonyms: transsulphuration
Parent terms: is a homocysteine metabolic process; is a proteinogenic amino acid metabolic process
